Organism: Homo sapiens
Source: Harmonizome dataset GeneRIF Biological Term Annotations
Set type: biological term
Association: gene-biological term associations from literature-supported statements describing functions of genes
Measurement: association by literature curation

Genes (9):
- EGFR (epidermal growth factor receptor)
- ELANE (elastase, neutrophil expressed)
- HPN (hepsin)
- KRT8 (keratin 8)
- LPA (lipoprotein(a))
- MMP9 (matrix metallopeptidase 9)
- PLAU (plasminogen activator, urokinase)
- PLG (plasminogen)
- SERPINE1 (serpin family E member 1)

Set: plasminmediated
